Organism: Homo sapiens
Source: miEAA, miRPathDB GO Biological process mature

microRNAs (3):
- hsa-miR-181a-5p
- hsa-miR-181b-5p
- hsa-miR-181c-5p

microRNA set: polar body extrusion after meiotic divisions
